Organism: Homo sapiens
Source: ChEA3 tissue library, pancreas
Content: genes co-expressed with the factor in samples of this tissue

Co-expressed genes (300):
GOLGA2P11, STK33, GRM6, ADCY2, MCF2L2, LECT2, MPP4, CTCFL, HTRA4, SULT1C5P, MGAT4C, CLN5, KIAA2012, KCNA1, FPGT-TNNI3K, ST8SIA5, SLC22A25, FAM47E, ZNF426, TEX9, NEGR1, GALR1, RGR, CFAP92, RP11-169L17.3,
IGFL4, CYB5R4, MPPED2, CECR7, ABCA9, SIGLEC8, TMC2, TPH2, GOLGA6L22, AL023806.1, SFTPB, PLA2G4D, AKR1B15, KCNV1, EFCAB12, GLIPR1L2, CTD-2554C21.2, CPN2, ALG11, CFAP69, RP5-1063M23.3, ZNF470, DYNAP, TOGARAM2, PRDM7,
AC008072.1, RP11-822E23.6, FGF13, LINC00680, RP11-455G16.1, PATE4, TTC34, RP11-124L9.2, RP5-1000K24.2, PDE12, SHC4, OLA1P3, APOL4, SLC24A4, ACSM2A, KLRD1, CCDC125, KCNB1, OR11A1, ERVW-1, HLA-L, SRARP, CYB5R5, MTRFR, RP11-9J18.1,
SIAH1, NTRK3, RDH16, INO80C, CYP4A11, GRIA1, UTS2B, KLF8, SRD5A1, OPRM1, DNAAF4, ZC3H11D, ANKRD20A19P, ZNF562, ZNF670-ZNF695, C12orf76, DELEC1, DNM1P46, NXNL2, TCAF2, SLC14A2, SLCO1A2, CHP2, KYNU, PCDHA4,
HNRNPA1P54, SHISA9, GADL1, EPS15P1, ZKSCAN3, FTO, HYDIN, SLC27A5, CICP11, CDH8, KLK2, OR7E94P, SCIN, RP11-307A17.2, RP11-74M13.4, SMAD2, SUCLG2P4, SLC2A5, ZNF519, POTEC, GOLGA8R, GABRG3, XKR4, RP11-646I6.3, LINC02898,
DMRTC2, DDHD1, RPL3L, B4GALNT2, CSPG4P12, DNM1P51, RP11-402K9.1, CAPS2, ZNF19, CCDC30, CLN8, KIR3DX1, SPATA31A7, TIGD1, UNC80, PRMT8, ANKLE1, TTC7B, ZNF549, GRAMD4P5, FER1L5, HELB, CCDC27, ACBD7, SPEF2,
ACSM2B, PRDM9, WDPCP, ASB4, KCNT1, NOS2P3, GSTO2, GSTM2, FAM90A2P, TAF1L, VNN3P, LILRB4, MTO1, CYP4F8, DNAH11, POU2AF1, FYB2, CSMD1, RP11-452D2.2, ZNF200, PLEKHD1, C12orf60, DYDC2, CDKL5, RP11-12A20.6,
TMEM192, CCDC122, LILRB5, RP11-104C4.2, PPP5D1P, RP11-726G1.1, CNGB1, HTN1, CT476828.21, CT476828.5, GRIN2B, TEX35, ABCD1P2, ABCC9, CACNB4, DCDC1, ZNF646P1, USP17L2, KLHL33, FAM221A, RPL23AP82, PCSK5, ROCK1P1, CRYBB2P1, USP17L23,
SPATA31E2P, ZNF788P, C4BPB, ADH4, COL20A1, PARP15, FAM186A, USP17L7, RPS6KL1, MED9, AC008132.13, AC105342.1, DLGAP2, ZSCAN5A, REXO1L1P, SRRM4, RP11-432M8.5, CA5A, ALG9, ACSM5P1, WDR89, SYNPO2L, AGBL1, CCT6B, KATNAL2,
CACNA1S, TPD52L1, TBC1D29P, LPO, ADGRF5P1, SPATA31A3, SPATA31B1P, MYORG, REDIC1, PPIP5K2, DCHS2, OR9G3P, CYP4A22, ZAN, ASB3, LPIN1, USP6, DNM1P34, C1QTNF9, TCTN1, ACSBG1, MYO15A, GOSR1, RP11-10O17.1, LPA,
ABCA6, KCNE1, CT476828.20, OR4A21P, GOLGA2P9, MUC7, RP1-274L7.4, HERC2P4, RP11-395L14.13, NOBOX, RP11-407P18.1, NAPG, CCDC144NL, FAM169BP, ACSL6, MYH13, GYG2P1, SLC7A15P, FGGY, USP17L15, ZNF675, PPP1R26P2, KIN, SPATA31E1, LMAN1L,
RYR3, KIF6, LRRTM4, REXO1L6P, PUS7L, SHANK1, BX004987.1, DUX4L34, BEST3, ADGB, OR10U1P, ANTXRL, BAGE2, NPAP1P4, PDE6A, CMSS1, GLB1L3, ZNF844, CFAP65, NWD1, MYCLP2, CLUHP11, WTIP, CH507-254M2.6, SLC6A10P

Transcription factor: ZNF667 (zinc finger protein 667)
